Set: Atypical hemolytic uremic syndrome with anti-factor H antibodies ORPHA:93581
Species: Homo sapiens
Database: Enrichr library Orphanet Augmented 2021
Set type: genes associated with a disease
Resource: http://www.orphadata.org/

Genes (100):
CYP2C19, ALB, FGB, SLC17A2, PON1, ABCG5, SERPINC1, AKR1D1, AGXT, MTND4P20, UGT1A9, TAT, GDF2, FGL1, UGT2B10, APOC3, CFHR2, AFM, ABCG8, SLC25A47, SLC22A10, FYTTD1P1, UGT1A4, F13B, CRP,
CFHR4, ACOT12, PLG, APCS, UGT2B4, HAO1, C9, FETUB, APOF, F2, SLCO1B1, TRMT112P4, CYP4A11, APOA5, APOC4, CFHR5, APOH, CCND2P1, SAA4, HAO2, PAH, AGXT2, ADH1A, F11, C3P1,
AKR1C4, ACNATP, SLC22A7, HRG, SERPINA4, PRODH2, GYS2, CYP2E1, CPN1, CYP2C9, CYP7A1, OTC, GBP7, HJV, UROC1, ANGPTL3, CYP8B1, SERPINA11, BHMT, CFHR3, HPX, C8B, SERPINA7, SERPINA6, SULT2A1,
C8A, DPYS, LPA, SLC17A1, CPB2, SLC2A2, AHSG, OR10J6P, HABP2, FGG, INHBC, BAAT, MBL2, FCN2, ITIH1, KNG1, GC, UGT2B27P, RTP3, CFHR1, FGA, F9, LBP, CYP3A4, SMUG1P1
